# glutamate receptor binding

Organism: Macaca mulatta
Source: Gene Ontology annotations
Aspect: molecular function
Evidence codes: IBA biological aspect of ancestor; IEA electronic annotation

Binding to a glutamate receptor.

Genes annotated directly (1):
- AKAP5 (A-kinase anchoring protein 5): enables, IBA; IEA

Genes annotated directly: enables, IEA (4):
- PTPN4 (protein tyrosine phosphatase non-receptor type 4)
- RASGRF1 (Ras protein specific guanine nucleotide releasing factor 1)
- CAMK2A (calcium/calmodulin dependent protein kinase II alpha)
- SYNDIG1 (synapse differentiation inducing 1)

Further genes annotated to more specific terms (24):
- DLG2 (discs large MAGUK scaffold protein 2)
- HOMER3 (homer scaffold protein 3)
- HOMER1 (homer scaffold protein 1)
- SHANK3 (SH3 and multiple ankyrin repeat domains 3)
- NEDD4 (NEDD4 E3 ubiquitin protein ligase)
- IGSF11 (immunoglobulin superfamily member 11)
- SHISA6 (shisa family member 6)
- DLG4 (discs large MAGUK scaffold protein 4)
- SHANK1 (SH3 and multiple ankyrin repeat domains 1)
- NSF (N-ethylmaleimide sensitive factor, vesicle fusing ATPase)
- SHISA7 (shisa family member 7)
- NETO1 (neuropilin and tolloid like 1)
- CDK5R1 (cyclin dependent kinase 5 regulatory subunit 1)
- NECAB2 (N-terminal EF-hand calcium binding protein 2)
- DLG1 (discs large MAGUK scaffold protein 1)
- HOMER2 (homer scaffold protein 2)
- DLG3 (discs large MAGUK scaffold protein 3)
- SQSTM1 (sequestosome 1)
- MAP1A (microtubule associated protein 1A)
- CDK5 (cyclin dependent kinase 5)
- PRNP (prion protein)
- SHANK2 (SH3 and multiple ankyrin repeat domains 2)
- NETO2 (neuropilin and tolloid like 2)
- NHERF1 (NHERF family PDZ scaffold protein 1)

Identifier: GO:0035254
Parent terms: is a signaling receptor binding
Child terms with annotated genes: ionotropic glutamate receptor binding (18); G protein-coupled glutamate receptor binding (6)
